Organism: Homo sapiens
Source: Probes & Drugs

Targets (4):
- MURE: covalent
- MURD: covalent
- MURB: covalent
- CAVIN4 (caveolae associated protein 4): covalent

Compound: PD138931
